Organism: Dictyostelium discoideum
Source: Gene Ontology annotations
Aspect: cellular component
Evidence codes: IDA direct assay; TAS traceable author statement

Genes annotated directly (8):
- gnrA (gelsolin-related protein): located in, IDA PMID:36017702
- DDB_G0292188 (hypothetical protein): located in, IDA PMID:36017702
- psenA (peptidase A22 family protein): located in, IDA PMID:36017702
- pgkA (calmodulin-binding protein): located in, IDA PMID:36017702
- pikD (phosphatidylinositol 4-kinase): located in, IDA PMID:36017702
- rab11A (Rab GTPase): located in, IDA PMID:36017702
- csaA (cell adhesion molecule): located in, TAS PMID:15366765
- vacB (prohibitin domain-containing protein): located in, IDA PMID:36017702

GO term: membrane raft
Any of the small (10-200 nm), heterogeneous, highly dynamic, sterol- and sphingolipid-enriched membrane domains that compartmentalize cellular processes. Small rafts can sometimes be stabilized to form larger platforms through protein-protein and protein-lipid interactions.
Identifier: GO:0045121
Synonyms: lipid raft
Parent terms: is a membrane microdomain
